Organism: Homo sapiens
Source: miEAA, miRWalk Diseases mature

microRNAs (32):
- hsa-miR-23b-3p
- hsa-miR-124-3p
- hsa-miR-885-5p
- hsa-miR-24-3p
- hsa-miR-185-5p
- hsa-miR-17-5p
- hsa-miR-148a-3p
- hsa-miR-128-3p
- hsa-miR-137-3p
- hsa-miR-18a-5p
- hsa-miR-380-5p
- hsa-miR-34a-5p
- hsa-miR-421
- hsa-miR-125a-5p
- hsa-miR-30a-5p
- hsa-miR-335-5p
- hsa-miR-125b-5p
- hsa-miR-509-3p
- hsa-miR-29a-3p
- hsa-miR-19a-3p
- hsa-miR-22-3p
- hsa-miR-15a-5p
- hsa-miR-184
- hsa-miR-10b-5p
- hsa-miR-149-3p
- hsa-miR-27b-3p
- hsa-miR-488-3p
- hsa-miR-9-5p
- hsa-miR-152-3p
- hsa-miR-151a-3p
- hsa-miR-10a-5p
- hsa-miR-129-5p

microRNA set: Neuroblastoma
